Organism: Escherichia coli K-12
Source: Gene Ontology annotations
Aspect: biological process
Evidence codes: EXP inferred from experiment; IBA biological aspect of ancestor; IDA direct assay; IEA electronic annotation

Genes annotated directly (1):
- exbB (Ton complex subunit ExbB): acts upstream of or within, EXP PMID:3295484 | involved in, IBA

Shown not to apply (1):
- fhuE (ferric coprogen/ferric rhodotorulic acid outer membrane transporter): involved in, IDA PMID:31098021

Complexes and other annotated entities (1):
- Ferrichrome outer membrane transporter complex: involved in, IEA

GO term: ferrichrome import into cell
A process in which ferrichrome is transported into the cell by specific cell surface receptors. Ferrichromes are any of a group of growth-promoting Fe(III) chelates formed by various genera of microfungi. They are homodetic cyclic hexapeptides made up of a tripeptide of glycine (or other small neutral amino acids) and a tripeptide of an N'acyl-N4-hydroxy-L-ornithine.
Identifier: GO:0042928
Parent terms: is a ferric-hydroxamate import into cell; is a nitrogen compound transport
